enzyme-linked receptor protein signaling pathway
Xenopus laevis, Gene Ontology annotations

The series of molecular signals initiated by an extracellular ligand binding to a receptor on the surface of the target cell, where the receptor possesses catalytic activity or is closely associated with an enzyme such as a protein kinase, and ending with the regulation of a downstream cellular process, e.g. transcription.

Identifier: GO:0007167
Synonyms: enzyme linked receptor protein signaling pathway; enzyme linked receptor protein signalling pathway
Parent terms: is a cell surface receptor signaling pathway
Child terms with annotated genes: cell surface receptor protein tyrosine kinase signaling pathway (138); cell surface receptor protein serine/threonine kinase signaling pathway (45)
Aspect: biological process
Evidence codes: IEA electronic annotation

Genes annotated directly (2):
- axl.L (AXL receptor tyrosine kinase L homeolog): acts upstream of or within, IEA
- axl.S (AXL receptor tyrosine kinase S homeolog): acts upstream of or within, IEA

Further genes annotated to more specific terms (183):
abl1.S acvr1.L acvr1.S acvr1b.L acvr1b.S acvr2a.L acvr2a.S acvr2b.L acvr2b.S acvrl1.L ag1.S akt1.S akt1s1.L akt1s1.S bcar1.L bcar1.S bmp7.L bmp7.S bmpr1a.L bmpr1a.S bmpr1b.L bmpr1b.S bmpr2.L bmpr2.S btc.L
btc.S crk.L ddr1.L ddr1.S ddr2.L ddr2.S ddr2l.S dvl2.L efna1.L efna1.S efna3.L efna4.L efna5.L efna5.S efnb1.L efnb2.L efnb2.S egfr.L egfr.S epha10.L epha2.L epha2.S epha3.L epha3.S epha4.L
epha4.S epha7.L epha7.S ephb1.L ephb1.S ephb3.L ephb3.S ephb4.L ephb4.S erbb2.L erbb2.S erbb3.L erbb3.S erbb4.L erbb4.S ereg.L ereg.S fgf1.L fgf2.L fgf3.L fgf8.L fgf9.S fgfr1.L fgfr2.L fgfr2.S
fgfr3.L fgfr3.S fgfr4.L fgfr4.S flrt3.S flt1.L flt1.S flt4.L flt4.S foxf1.L foxf1.S foxh1.2.L foxh1.L garem1.S gdf5.L gdf5.S gdf6.L gdnf.L gfra1.L gfra1.S gfra3.L gfra3.S gfra4.S grb2.L grb2.S
hes4.S igf1r.L igf1r.S igfbp5.L insr.L insr.S insrr.L insrr.S irs1.L irs1.S irs2.L irs4.L irs4.S jak1.L jak1.S jak2.L kdr.L kdr.S kdrl.L kif16b.L kit.L kit.S lif.L LOC108705066 ltbp1.L
ltbp1.S met.L mst1r.L mst1r.S nedd9.L nedd9.S nlk.2.S nodal1.L nrp1.L nrp2.L nrp2.S ntrk1.L ntrk2.L ntrk2.S ntrk3.L pax3.L pax3.S pax7.L pax7.S pdgfra.L pdgfra.S pik3r1.L pik3r1.S pnhd.L pqbp1.L
ptk2b.S ralb.L ralb.S rbpms2.S ror1.L ror1.S ror2.L ror2.S rspo2.L runx2.L sack1a.L shcbp1.L shcbp1.S smad1.L smad1.S smad2.L smurf1.L stat3.L sulf1.L sulf1.S sulf2.L sulf2.S tek.L tek.S tgfbr1.S
tgfbr2.L tgfbr2.S tgfbr2l.L tyk2.L ventx1.2.S ventx1.L ventx1.S ventx3.2.S
